GO term: alpha-1,3-glucan synthase activity
Species: Aspergillus nidulans FGSC A4
Database: Gene Ontology annotations
Description: Catalysis of the reaction: UDP-glucose + [alpha-D-glucosyl-(1,3)]n = UDP + [alpha-D-glucosyl-(1,3)]n+1.
Identifier: GO:0047657
Synonyms: 1,3-alpha-glucan synthase activity; a-1,3-glucan synthase activity
Parent terms: is a UDP-glycosyltransferase activity; is a hexosyltransferase activity
Aspect: molecular function
Evidence codes: IBA biological aspect of ancestor; IEA electronic annotation

Genes annotated directly (2):
- ags1 (alpha-1,3-glucan synthase agsB): enables, IBA; IEA
- ags2 (alpha-1,3-glucan synthase agsA): enables, IBA; IEA
